GO term: negative regulation of receptor signaling pathway via JAK-STAT
Species: Caenorhabditis elegans
Database: Gene Ontology annotations
Description: Any process that stops, prevents, or reduces the frequency, rate or extent of a receptor signaling pathway via JAK-STAT.
Identifier: GO:0046426
Synonyms: down regulation of JAK-STAT cascade; down-regulation of JAK-STAT cascade; downregulation of JAK-STAT cascade
Parent terms: is a regulation of receptor signaling pathway via JAK-STAT; is a negative regulation of receptor signaling pathway via STAT
Regulates: negatively regulates cell surface receptor signaling pathway via JAK-STAT
Aspect: biological process
Evidence codes: IBA biological aspect of ancestor

Genes annotated directly (1):
- gei-17 (E3 SUMO-protein ligase gei-17): involved in, IBA
